Organism: Homo sapiens
Source: miEAA, GO Annotations indirect mature

microRNAs (374):
hsa-let-7b-5p hsa-let-7e-5p hsa-miR-1-3p hsa-miR-101-3p hsa-miR-103a-3p hsa-miR-106a-3p hsa-miR-106a-5p hsa-miR-106b-5p hsa-miR-107 hsa-miR-1229-3p hsa-miR-1231 hsa-miR-1236-3p hsa-miR-1236-5p hsa-miR-1247-3p hsa-miR-1250-3p hsa-miR-1253 hsa-miR-1273h-3p hsa-miR-1275 hsa-miR-1276 hsa-miR-128-3p hsa-miR-1296-5p hsa-miR-1298-5p hsa-miR-1305 hsa-miR-130a-3p hsa-miR-130b-3p
hsa-miR-1321 hsa-miR-1343-5p hsa-miR-138-1-3p hsa-miR-142-3p hsa-miR-148a-3p hsa-miR-148b-3p hsa-miR-149-3p hsa-miR-149-5p hsa-miR-152-3p hsa-miR-15a-5p hsa-miR-15b-5p hsa-miR-16-5p hsa-miR-17-5p hsa-miR-181a-5p hsa-miR-181b-5p hsa-miR-181c-5p hsa-miR-181d-5p hsa-miR-1827 hsa-miR-183-5p hsa-miR-184 hsa-miR-185-3p hsa-miR-185-5p hsa-miR-188-5p hsa-miR-1909-3p hsa-miR-1909-5p
hsa-miR-190a-3p hsa-miR-1910-3p hsa-miR-1911-3p hsa-miR-192-5p hsa-miR-193b-3p hsa-miR-195-5p hsa-miR-19a-3p hsa-miR-19b-3p hsa-miR-206 hsa-miR-20a-5p hsa-miR-20b-5p hsa-miR-210-3p hsa-miR-214-3p hsa-miR-214-5p hsa-miR-218-5p hsa-miR-219b-3p hsa-miR-223-3p hsa-miR-2276-5p hsa-miR-2277-3p hsa-miR-23a-3p hsa-miR-2467-3p hsa-miR-25-5p hsa-miR-26b-5p hsa-miR-2861 hsa-miR-29c-3p
hsa-miR-301a-3p hsa-miR-301b-3p hsa-miR-302f hsa-miR-30a-3p hsa-miR-30a-5p hsa-miR-30b-5p hsa-miR-30c-5p hsa-miR-30d-3p hsa-miR-30d-5p hsa-miR-30e-3p hsa-miR-30e-5p hsa-miR-3120-5p hsa-miR-3121-3p hsa-miR-3123 hsa-miR-3147 hsa-miR-3150a-3p hsa-miR-3154 hsa-miR-3165 hsa-miR-3174 hsa-miR-3175 hsa-miR-3176 hsa-miR-3179 hsa-miR-3183 hsa-miR-3190-5p hsa-miR-3192-5p
hsa-miR-32-3p hsa-miR-32-5p hsa-miR-3202 hsa-miR-320a-3p hsa-miR-324-5p hsa-miR-326 hsa-miR-329-3p hsa-miR-335-5p hsa-miR-34a-3p hsa-miR-34a-5p hsa-miR-3615 hsa-miR-3618 hsa-miR-3619-5p hsa-miR-362-3p hsa-miR-3654 hsa-miR-3664-3p hsa-miR-3666 hsa-miR-3667-3p hsa-miR-3677-5p hsa-miR-3678-3p hsa-miR-374a-3p hsa-miR-375-3p hsa-miR-377-5p hsa-miR-3915 hsa-miR-3919
hsa-miR-3922-3p hsa-miR-3928-3p hsa-miR-3928-5p hsa-miR-3929 hsa-miR-3940-5p hsa-miR-3941 hsa-miR-3944-5p hsa-miR-421 hsa-miR-424-5p hsa-miR-4262 hsa-miR-4264 hsa-miR-4272 hsa-miR-4275 hsa-miR-4278 hsa-miR-4279 hsa-miR-4287 hsa-miR-4291 hsa-miR-4295 hsa-miR-4297 hsa-miR-4300 hsa-miR-4306 hsa-miR-433-3p hsa-miR-4421 hsa-miR-4423-3p hsa-miR-4423-5p
hsa-miR-4433a-3p hsa-miR-4434 hsa-miR-4446-3p hsa-miR-4450 hsa-miR-4463 hsa-miR-4468 hsa-miR-4469 hsa-miR-4476 hsa-miR-4478 hsa-miR-4492 hsa-miR-4494 hsa-miR-4498 hsa-miR-4505 hsa-miR-4507 hsa-miR-450b-5p hsa-miR-4510 hsa-miR-4516 hsa-miR-4517 hsa-miR-4519 hsa-miR-451a hsa-miR-4525 hsa-miR-4535 hsa-miR-454-3p hsa-miR-455-3p hsa-miR-4639-3p
hsa-miR-4644 hsa-miR-4649-3p hsa-miR-4651 hsa-miR-4652-3p hsa-miR-4665-5p hsa-miR-4668-5p hsa-miR-4675 hsa-miR-4683 hsa-miR-4685-3p hsa-miR-4693-3p hsa-miR-4695-5p hsa-miR-4696 hsa-miR-4699-5p hsa-miR-4704-3p hsa-miR-4711-3p hsa-miR-4716-3p hsa-miR-4723-3p hsa-miR-4723-5p hsa-miR-4728-5p hsa-miR-4739 hsa-miR-4741 hsa-miR-4742-3p hsa-miR-4743-3p hsa-miR-4756-5p hsa-miR-4768-3p
hsa-miR-4768-5p hsa-miR-4780 hsa-miR-4789-5p hsa-miR-4797-3p hsa-miR-4800-5p hsa-miR-4804-5p hsa-miR-484 hsa-miR-485-5p hsa-miR-492 hsa-miR-496 hsa-miR-497-5p hsa-miR-5001-5p hsa-miR-5003-3p hsa-miR-5003-5p hsa-miR-5010-5p hsa-miR-5011-5p hsa-miR-505-5p hsa-miR-5092 hsa-miR-510-5p hsa-miR-512-5p hsa-miR-5190 hsa-miR-5197-3p hsa-miR-519a-3p hsa-miR-519b-3p hsa-miR-519c-3p
hsa-miR-519d-3p hsa-miR-520f-5p hsa-miR-526b-3p hsa-miR-542-3p hsa-miR-548aa hsa-miR-548ao-5p hsa-miR-548ap-3p hsa-miR-548ax hsa-miR-548az-5p hsa-miR-548n hsa-miR-548t-3p hsa-miR-548t-5p hsa-miR-548u hsa-miR-551b-5p hsa-miR-552-5p hsa-miR-5581-5p hsa-miR-5585-5p hsa-miR-5586-3p hsa-miR-5587-3p hsa-miR-5591-5p hsa-miR-5698 hsa-miR-5699-3p hsa-miR-5703 hsa-miR-574-5p hsa-miR-5787
hsa-miR-582-5p hsa-miR-587 hsa-miR-603 hsa-miR-608 hsa-miR-6083 hsa-miR-6085 hsa-miR-6086 hsa-miR-6090 hsa-miR-610 hsa-miR-6125 hsa-miR-6127 hsa-miR-6129 hsa-miR-613 hsa-miR-6130 hsa-miR-6132 hsa-miR-6133 hsa-miR-615-3p hsa-miR-622 hsa-miR-623 hsa-miR-624-3p hsa-miR-625-5p hsa-miR-626 hsa-miR-627-3p hsa-miR-642a-5p hsa-miR-6499-3p
hsa-miR-6501-5p hsa-miR-6511a-5p hsa-miR-6515-3p hsa-miR-6516-5p hsa-miR-652-5p hsa-miR-654-3p hsa-miR-658 hsa-miR-659-5p hsa-miR-665 hsa-miR-6722-3p hsa-miR-6724-5p hsa-miR-6726-5p hsa-miR-6728-3p hsa-miR-6732-5p hsa-miR-6735-3p hsa-miR-6746-5p hsa-miR-6749-3p hsa-miR-6751-5p hsa-miR-6752-5p hsa-miR-6756-5p hsa-miR-676-3p hsa-miR-6760-5p hsa-miR-6763-5p hsa-miR-6766-5p hsa-miR-6768-3p
hsa-miR-6769a-5p hsa-miR-6769b-3p hsa-miR-6769b-5p hsa-miR-6770-5p hsa-miR-6773-5p hsa-miR-6780b-3p hsa-miR-6785-5p hsa-miR-6789-5p hsa-miR-6793-5p hsa-miR-6794-3p hsa-miR-6794-5p hsa-miR-6803-5p hsa-miR-6805-5p hsa-miR-6806-3p hsa-miR-6812-3p hsa-miR-6813-5p hsa-miR-6817-3p hsa-miR-6824-5p hsa-miR-6825-5p hsa-miR-6827-5p hsa-miR-6833-3p hsa-miR-6835-5p hsa-miR-6836-5p hsa-miR-6838-5p hsa-miR-6841-3p
hsa-miR-6842-5p hsa-miR-6845-3p hsa-miR-6861-3p hsa-miR-6864-5p hsa-miR-6866-3p hsa-miR-6867-3p hsa-miR-6867-5p hsa-miR-6870-5p hsa-miR-6873-3p hsa-miR-6873-5p hsa-miR-6876-3p hsa-miR-6876-5p hsa-miR-6878-5p hsa-miR-6880-5p hsa-miR-6883-5p hsa-miR-6884-5p hsa-miR-6888-3p hsa-miR-6892-3p hsa-miR-7106-5p hsa-miR-7110-3p hsa-miR-7110-5p hsa-miR-7111-5p hsa-miR-7113-3p hsa-miR-7154-3p hsa-miR-7154-5p
hsa-miR-7160-5p hsa-miR-7161-5p hsa-miR-744-3p hsa-miR-7515 hsa-miR-759 hsa-miR-761 hsa-miR-762 hsa-miR-7854-3p hsa-miR-8066 hsa-miR-8071 hsa-miR-8087 hsa-miR-8485 hsa-miR-920 hsa-miR-921 hsa-miR-922 hsa-miR-92a-1-5p hsa-miR-92a-3p hsa-miR-92b-3p hsa-miR-93-5p hsa-miR-934 hsa-miR-939-5p hsa-miR-942-5p hsa-miR-99a-3p hsa-miR-99b-3p

microRNA set: regulation of phosphoprotein phosphatase activity (GO:0043666)
